Gene set: MEC1
Species: Saccharomyces cerevisiae
Database: YeastEnrichr library PPI Hubs BioGRID 2018
Set type: interaction partners of the named gene

Genes (66):
ACO1, ARP4, ARP5, ARP8, ASA1, BUL2, BZZ1, CCR4, CDC13, CDC73, CHEK2, CLU1, CTR9, DPB11, DUN1, EIF4EBP1, GCD1, GUS1, HFI1, IES1, IES2, IES3, IES4, IES5, IES6,
INO80, IST1, LAS17, LCD1, LEO1, MDH1, MEC1, MRC1, MSH6, MSL1, NAB2, NHP10, PAF1, PUF3, RAD53, RAD55, RAD9, RAP1, REC114, RFA1, RFA2, RFA3, RPA135, RPB10, RTF1,
RVB1, RVB2, SGF73, SGS1, SLA1, SMT3, SNF2, SNF7, SPT7, STI1, SUP45, TAF14, TEL2, TRM732, VAM6, YCP4
